Organism: Homo sapiens
Source: Harmonizome dataset GAD Gene-Disease Associations
Set type: disease
Association: gene-disease associations curated from genetic association studies
Measurement: genetic association by data aggregation from genome-wide association and other genetic association studies

Genes (33):
CASP8, TGFB1, CYP2D6, SULT1A1, PGR, CDC25A, IGFBP3, BRCA2, AGT, ESR1, GSTO1, IGFALS, HSD3B1, ERCC2, IGFBP1, TP53, ESR2, IGF1R, RAD51B, SLC6A4, TOX3, XRCC3, AR, COMT, IGF2R,
GSTO2, IGF1, BRCA1, CYP1A1, MAP3K1, FGFR2, ERBB2, TCL1A

Gene set: breast neoplasms; mammary neoplasms
disease cluster belonging to disease group cancer (Genetic Association Database)
